PURB (purine rich element binding protein B)
Homo sapiens, ChEA3 tissue library, osteoblast

Content: genes co-expressed with the factor in samples of this tissue

Co-expressed genes (299):
SELENOI, BCLAF1, PBRM1, NIN, MAPK6, ZBTB21, TPM4, QSER1, PRKAR2A, MED1, KIF1B, NRAS, CDYL2, NAA15, ASXL2, DNM1L, SLAIN2, NAA25, CCNJ, EIF4G2, POLR1F, EXOC5, ARCN1, TOP2B, UBE3C,
USP13, TAF5L, SYNCRIP, CHD1, PTBP3, ARPC5, ZNF92, CAMSAP1, PAK2, NLN, TAF2, TOMM70, OPA1, CCDC88A, UGDH, GUF1, IBTK, NAA50, DPY19L1, PUS7, MED14, THAP12, ZNF507, CHML, VANGL1,
USP7, ACTR2, MTMR2, API5, CUL1, ACTR3, SRBD1, TNPO3, KPNA3, MTMR9, HNRNPR, SPTY2D1, SLC36A4, MTMR12, DDX21, YWHAH, MAGI3, SMC6, DLAT, UFL1, YME1L1, SLC30A9, XPO4, IREB2, ACER3,
GNG12, AP3B1, AFG3L2, CALM1, TMED8, AC108463.2, NUDT11, SLK, SSR1, RIF1, FAM168B, SACS, SYNJ2, HOMER1, SLC35B4, WDFY1, CBL, OSBPL11, PRDM4, AZIN1, ADNP2, KRAS, SLC18A2, XYLT1, WDR3,
USP47, PIGW, AADAT, GPATCH11, GALNT4, KIF5B, CHUK, ELOVL4, SIRT1, OBI1, PRPF40A, E2F3, AP1G1, FBXO45, ZNF644, CEP135, YWHAZ, MOB1B, ACSL4, SLC7A1, HIPK1, AGK, UTP20, STX2, RNGTT,
BZW1P2, NFYA, LARP4B, KAT6A, POLR3B, HMGXB4, LRRC58, PDIK1L, CCNY, DOP1B, ZBTB6, ZBTB24, MYH9, CDC42SE2, SLC25A15, NUP153, EPRS1, POGK, BTBD7, PPP1R12A, MYO1B, B3GLCT, JADE3, CANX, UBQLN1,
CTCF, GSPT1, ZMPSTE24, AMMECR1, RPS9P1, CCDC6, SMARCAD1, CILK1, FAR1, MPHOSPH10, CAMSAP2, SYCP2, NIPBL, GTF3C4, CCDC43, USP16, GOLT1B, GNPNAT1, IQGAP1, TMTC3, TFCP2, UBR1, BEND3, MBLAC2, UHMK1,
CTC-359D24.3, PPM1AP1, SMAP2, MAPK1, AFF4, CNTF, ADAM12, LRRCC1, ARHGAP42, AHCTF1, CLTC, RBM27, TOMM20, GPR75, SPEN, DROSHA, PPP3R1, CHAMP1, KLHL42, ZBED4, CUL5, MTDH, UBE3A, MAP1B, RBBP6,
TRPC3, ARHGAP35, PPIP5K2, UBE2G1, BAG5, AGPS, TRAK1, MTMR6, PRDM10, UBP1, ICE1, TASOR2, RDX, FOXJ2, TLN1, YWHAG, POFUT1, GNAI3, CBLL1, NCBP1, ERC1, NBN, LARP1B, LEPROTL1, PARN,
SENP1, DHX57, ZNF217, RALGPS2, AL022067.1, GTF2A1, CCDC47, WDR1, LTN1, PIGM, SMCHD1, MSANTD3-TMEFF1, SEC24D, SEC24B, NUP50, ZNF398, GNB4, AMOTL1, RBAK, IPO8, PUM2, GLYAT, ZNF823, ISY1-RAB43, ARFGAP3,
ZNF275, STK39, FLNA, PPFIA2, NUP58, HEATR1, ROCK1, MBTPS2, PSME4, DIS3, NUS1, C2orf69, AKT3, OSBPL6, PRRC1, POPDC1, WDR82, PDS5A, HOOK3, LRRC40, ZHX1, TAOK1, SH3RF1, BMS1, CDK12,
SHLD2, ZFP91, ABCE1, SMURF1, ELF4, BDP1, CLOCK, DICER1, PLEKHF2, RP3-355L5.3, RAB10, AMD1, ALKBH8, TRUB1, MBNL1, RAB6A, CD2AP, BTBD3, STAG1, EIF4G1, ZNF697, CAP1, RINT1, UGGT1
